microRNA set: GO0033344 cholesterol efflux
Species: Homo sapiens
Database: miEAA, miRWalk GO mature

microRNAs (32):
hsa-let-7a-5p, hsa-miR-103a-3p, hsa-miR-106b-5p, hsa-miR-124-3p, hsa-miR-1303, hsa-miR-185-5p, hsa-miR-186-5p, hsa-miR-18a-5p, hsa-miR-192-5p, hsa-miR-193b-3p, hsa-miR-199a-5p, hsa-miR-19a-3p, hsa-miR-215-5p, hsa-miR-223-3p, hsa-miR-26a-5p, hsa-miR-26b-5p, hsa-miR-27a-3p, hsa-mir-31, hsa-miR-324-5p, hsa-miR-335-5p, hsa-miR-33a-5p, hsa-miR-33b-5p, hsa-miR-34b-5p, hsa-miR-34c-5p, hsa-miR-500a-3p,
hsa-miR-615-3p, hsa-miR-7-5p, hsa-miR-758-3p, hsa-miR-877-3p, hsa-miR-92a-3p, hsa-miR-96-5p, hsa-miR-98-5p
